metanephric comma-shaped body morphogenesis
Mus musculus, Gene Ontology annotations

The process in which the metanephric comma-shaped body is generated and organized. The metanephric comma-shaped body is the precursor structure to the metanephric S-shaped body that contributes to the morphogenesis of a nephron in the metanephros.

Identifier: GO:0072278
Parent terms: is a comma-shaped body morphogenesis; part of metanephric nephron morphogenesis
Aspect: biological process
Evidence codes: IEA electronic annotation; IEP expression pattern

Genes annotated directly (3):
- Lhx1 (LIM homeobox protein 1): involved in, IEA
- Pax8 (paired box 8): involved in, IEA
- Wt1 (WT1 transcription factor): involved in, IEP PMID:18618131
